Gene set: atp-dependent microtubule motor activity, plus-end-directed
Species: Homo sapiens
Database: Harmonizome dataset GO Molecular Function Annotations 2015
Link: http://amigo.geneontology.org/amigo/term/GO:0008574
Set type: molecular function

Genes (18):
- KIF11 (kinesin family member 11)
- KIF14 (kinesin family member 14)
- KIF16B (kinesin family member 16B)
- KIF17 (kinesin family member 17)
- KIF18A (kinesin family member 18A)
- KIF18B (kinesin family member 18B)
- KIF19 (kinesin family member 19)
- KIF1A (kinesin family member 1A)
- KIF1B (kinesin family member 1B)
- KIF1C (kinesin family member 1C)
- KIF3A (kinesin family member 3A)
- KIF3B (kinesin family member 3B)
- KIF4A (kinesin family member 4A)
- KIF4B (kinesin family member 4B)
- KIF5A (kinesin family member 5A)
- KIF5B (kinesin family member 5B)
- KIF5C (kinesin family member 5C)
- STARD9 (StAR related lipid transfer domain containing 9)
